Organism: Homo sapiens
Source: CellMarker 2.0
Tissue: Undefined
Condition: Solid tumor

Marker genes (1):
- CD19 (CD19 molecule): review (PMID 30804938)

Cell type: B cell, Undefined, Solid tumor
Cell Ontology: CL:0000236
Papers: CAR T Cells for Solid Tumors: New Strategies for Finding, Infiltrating, and Surviving in the Tumor Microenvironment. Frontiers in immunology 2019 (PMID 30804938)
